abnormal hormone metabolic process
Xenopus tropicalis, Xenbase phenotype annotations

Abnormal hormone metabolic process.

Identifier: XPO:0141787

Genes whose perturbation gives this phenotype (2):
- pomc (proopiomelanocortin): CRISPR PMID:36301177
- cyp21a2 (cytochrome P450 family 21 subfamily A member 2, gene 1): CRISPR PMID:36301177
